Organism: Homo sapiens
Source: Gene Ontology annotations
Aspect: biological process
Evidence codes: IBA biological aspect of ancestor; IDA direct assay; IEA electronic annotation; IGI genetic interaction; ISS sequence or structural similarity

Genes annotated directly (9):
- EEF2 (eukaryotic translation elongation factor 2): involved in, IEA
- EGR2 (early growth response 2): involved in, ISS
- KLHL41 (kelch like family member 41): involved in, ISS; IEA
- LEMD2 (LEM domain nuclear envelope protein 2): acts upstream of or within, IGI with UniProtKB:O08579 PMID:19720741 | involved in, IEA
- MYF5 (myogenic factor 5): involved in, IBA
- MYF6 (myogenic factor 6): involved in, IBA
- MYLK2 (myosin light chain kinase 2): involved in, IDA PMID:21556048
- MYOD1 (myogenic differentiation 1): involved in, IBA; IEA
- MYOG (myogenin): involved in, IBA

Further genes annotated to more specific terms (5):
SIX4, MSTN, KLHL40, PAX7, MEGF10

GO term: skeletal muscle cell differentiation
The process in which a relatively unspecialized cell acquires specialized features of a skeletal muscle cell, a somatic cell located in skeletal muscle.
Identifier: GO:0035914
Parent terms: is a cell differentiation; part of skeletal muscle tissue development
Child terms with annotated genes: skeletal muscle satellite cell differentiation (4); skeletal muscle fiber differentiation (2)
